negative regulation of canonical Wnt signaling pathway
Homo sapiens, Gene Ontology annotations

Any process that decreases the rate, frequency, or extent of the Wnt signaling pathway through beta-catenin, the series of molecular signals initiated by binding of a Wnt protein to a frizzled family receptor on the surface of the target cell, followed by propagation of the signal via beta-catenin, and ending with a change in transcription of target genes.

Identifier: GO:0090090
Synonyms: negative regulation of canonical Wnt receptor signaling pathway; negative regulation of canonical Wnt receptor signalling pathway; negative regulation of canonical Wnt-activated signaling pathway; negative regulation of Wnt receptor signaling pathway through beta-catenin
Parent terms: is a negative regulation of Wnt signaling pathway; is a regulation of canonical Wnt signaling pathway
Regulates: negatively regulates canonical Wnt signaling pathway
Aspect: biological process
Evidence codes: IBA biological aspect of ancestor; IC inferred by curator; IDA direct assay; IEA electronic annotation; IEP expression pattern; IGI genetic interaction; IMP mutant phenotype; ISS sequence or structural similarity; NAS non-traceable author statement; TAS traceable author statement

Genes annotated directly (107):
- AMER1 (APC membrane recruitment protein 1): involved in, IGI with UniProtKB:P28026 PMID:17510365; IMP PMID:21498506
- AMER2 (APC membrane recruitment protein 2): involved in, IMP PMID:22128170
- AMFR (autocrine motility factor receptor): involved in, IMP PMID:31073040; IEA
- APC (APC regulator of Wnt signaling pathway): acts upstream of or within, IGI with SIAH2 PMID:12952940; IGI with WNT5A PMID:12952940 | involved in, IMP PMID:10656683; NAS PMID:16344550; IGI with APC PMID:21471006; IMP PMID:30374053; 3 more
- APC2 (APC regulator of Wnt signaling pathway 2): involved in, IDA PMID:10021369; IMP PMID:26393419; IDA PMID:9823329; IBA; 1 more
- APOE (apolipoprotein E): involved in, IDA PMID:16805831; IGI with WNT7A (occurs in extracellular region) PMID:16805831; IGI with WNT7A PMID:16805831; IGI with WNT7A, WNT7A, UniProtKB:O54908, WNT7A PMID:16805831; 1 more
- APP (amyloid beta precursor protein): involved in, IDA (occurs in neuron) PMID:18234671
- AXIN1 (axin 1): involved in, IDA PMID:10644691; IMP (occurs in beta-catenin destruction complex) PMID:22899650; IC PMID:9601641; IEA; 1 more
- AXIN2 (axin 2): involved in, IMP PMID:11017067; IDA PMID:11940574; IMP PMID:16247484; IEA; 2 more
- BICC1 (BicC family RNA binding protein 1): involved in, IDA PMID:21922595
- BMP2 (bone morphogenetic protein 2): involved in, IEP PMID:17202865; IDA (part of negative regulation of cardiac muscle cell differentiation; part of heart development) PMID:18545679
- CCDC88C (coiled-coil and HOOK domain protein 88C): involved in, IMP PMID:26126266
- CDON (cell adhesion associated, oncogene regulated): involved in, IEA; ISS (occurs in aorta) PMID:36609601
- CHD8 (chromodomain helicase DNA binding protein 8): acts upstream of or within, IDA PMID:22083958 | involved in, IDA PMID:18378692; IBA
- CSNK1A1 (casein kinase 1 alpha 1): involved in, IC PMID:11955436; IMP PMID:21331045; IBA
- CTNNBIP1 (catenin beta interacting protein 1): involved in, IDA PMID:11751639; IMP (part of positive regulation of osteoblast differentiation; part of negative regulation of mesenchymal cell proliferation) PMID:18977368; IEA
- CYLD (CYLD lysine 63 deubiquitinase): involved in, IMP PMID:20227366
- DAB2 (DAB adaptor protein 2): involved in, IMP PMID:12805222; ISS (part of cellular response to transforming growth factor beta stimulus); IBA; IEA
- DAB2IP (DAB2 interacting protein): involved in, IMP PMID:20080667; ISS; IEA
- DACT1 (dishevelled binding antagonist of beta catenin 1): involved in, IGI with UniProtKB:P04426 (occurs in nucleus) PMID:18936100; IMP PMID:22610794; IBA
- DACT3 (dishevelled binding antagonist of beta catenin 3): involved in, IDA PMID:18538736; IBA
- DDIT3 (DNA damage inducible transcript 3): involved in, IEA; ISS PMID:16434966
- DKK1 (dickkopf Wnt signaling pathway inhibitor 1): acts upstream of or within, IGI with UniProtKB:P27467 PMID:18166153 | involved in, IDA PMID:11433302; IDA PMID:11448771; IDA PMID:11742004; IDA PMID:12857724; 13 more
- DKK2 (dickkopf Wnt signaling pathway inhibitor 2): involved in, IDA PMID:11742004; NAS PMID:24431302; IBA
- DKK3 (dickkopf Wnt signaling pathway inhibitor 3): involved in, IDA PMID:12857724; IMP PMID:23538390; IBA
- DKK4 (dickkopf Wnt signaling pathway inhibitor 4): involved in, NAS PMID:24431302; IBA
- DRAXIN (dorsal inhibitory axon guidance protein): involved in, ISS; IBA; IEA
- EMD (emerin): involved in, IMP PMID:16858403; IBA
- FRZB (frizzled related protein): involved in, IDA PMID:17471511; IEA
- FZD6 (frizzled class receptor 6): involved in, IMP PMID:14747478
- GLI1 (GLI family zinc finger 1): involved in, IMP PMID:17035233
- GLI3 (GLI family zinc finger 3): involved in, IDA PMID:17331723
- GREM1 (gremlin 1, DAN family BMP antagonist): involved in, IDA PMID:15539560
- GSK3A (glycogen synthase kinase 3 alpha): involved in, TAS PMID:19366350; IBA
- GSK3B (glycogen synthase kinase 3 beta): involved in, IC PMID:11955436; TAS PMID:19366350; IMP (occurs in mesenchymal stem cell of the bone marrow; part of negative regulation of osteoblast differentiation; occurs in mesenchymal stem cell of the bone marrow; part of negative regulation of mesenchymal stem cell differentiation) PMID:24023731; IGI with RNAcentral:URS00001E2DBC_9606 PMID:27846906; 4 more
- HDAC1 (histone deacetylase 1): involved in, IGI with UniProtKB:P04426, DACT1 (occurs in nucleus) PMID:18936100
- HECW1 (HECT, C2 and WW domain containing E3 ubiquitin protein ligase 1): involved in, TAS
- IGFBP1 (insulin like growth factor binding protein 1): involved in, TAS PMID:24431302; IEA
- IGFBP2 (insulin like growth factor binding protein 2): involved in, TAS PMID:24431302; IEA
- IGFBP4 (insulin like growth factor binding protein 4): involved in, TAS PMID:24431302; IEA
- IGFBP6 (insulin like growth factor binding protein 6): involved in, TAS PMID:24431302
- INVS (inversin): involved in, IDA PMID:18371931
- JADE1 (jade family PHD finger 1): involved in, IDA PMID:22654112
- KCTD1 (potassium channel tetramerization domain containing 1): involved in, IDA PMID:33000225; IDA PMID:41086914
- LATS1 (large tumor suppressor kinase 1): involved in, IMP PMID:20412773; IEA
- LATS2 (large tumor suppressor kinase 2): involved in, IMP PMID:20412773; IEA
- LRP4 (LDL receptor related protein 4): involved in, IDA PMID:20093106; IMP PMID:20381006; IMP PMID:21471202; IBA
- MAD2L2 (mitotic arrest deficient 2 like 2): involved in, IMP PMID:19443654
- MCC (MCC regulator of Wnt signaling pathway): involved in, IDA PMID:18591935; IMP PMID:24824780; IBA
- MESP1 (mesoderm posterior bHLH transcription factor 1): involved in, ISS (part of heart induction); IEA
- MIR1-1 (microRNA 1-1): involved in, IGI with WNT3A (part of cardiac muscle cell differentiation) PMID:23939491
- MIR199A1 (microRNA 199a-1): involved in, IDA (occurs in myoblast) PMID:23764775
- MIR19B1 (microRNA 19b-1): involved in, ISS (occurs in embryo stage; part of cardiac muscle cell fate commitment)
- MIR203A (microRNA 203a): acts upstream of, IMP (occurs in mesenchymal stem cell; part of negative regulation of osteoblast differentiation; has input WNT3A) PMID:31788111
- MIR212 (microRNA 212): involved in, IMP PMID:34697900
- MIR29B1 (microRNA 29b-1): involved in, IDA PMID:26687115
- MIR29C (microRNA 29c): involved in, IDA (causally upstream of negative regulation of cell migration) PMID:25605017
- MIR498 (microRNA 498): acts upstream of, IDA PMID:30592286
- MIR665 (microRNA 665): involved in, IDA (occurs in aortic smooth muscle cell) PMID:29118903
- MLLT3 (MLLT3 super elongation complex subunit): acts upstream of or within, IDA PMID:19591803; IGI with UniProtKB:Q69ZU8 PMID:19591803
- NHERF1 (NHERF family PDZ scaffold protein 1): involved in, IMP (occurs in intestinal epithelial cell; happens during gland morphogenesis; happens during establishment of epithelial cell apical/basal polarity; results in morphogenesis of intestinal gland) PMID:24862762
- NKD1 (NKD inhibitor of Wnt signaling pathway 1): involved in, IMP PMID:15687260; IGI with RNAcentral:URS00001E2DBC_9606 PMID:27846906; ISS (part of somatic muscle development; part of somitogenesis); ISS; 1 more
- NKD2 (NKD inhibitor of Wnt signaling pathway 2): involved in, IMP PMID:15687260; IDA PMID:20177058; IEA
- NOG (noggin): involved in, IDA PMID:15539560
- NPHP3 (nephrocystin 3): involved in, IDA PMID:18371931
- NPHP4 (nephrocystin 4): involved in, IDA PMID:22654112; IEA; IBA
- NPPA (natriuretic peptide A): involved in, IDA PMID:23749889
- OTUD5 (OTU deubiquitinase 5): involved in, IMP PMID:33110214; IBA
- PFDN5 (prefoldin subunit 5): involved in, IMP PMID:18281035
- PPP2CA (protein phosphatase 2 catalytic subunit alpha): involved in, IMP PMID:20080667
- PPP2R3A (protein phosphatase 2 regulatory subunit B''alpha): involved in, IGI with UniProtKB:A0A803JG39 (part of somatic muscle development; part of somitogenesis) PMID:15687260
- PRICKLE1 (prickle planar cell polarity protein 1): involved in, IDA PMID:17030191
- PRKN (parkin RBR E3 ubiquitin protein ligase): involved in, IDA PMID:19591802; TAS PMID:22988876
- PTPRO (protein tyrosine phosphatase receptor type O): involved in, ISS; IBA; IEA
- PTPRU (protein tyrosine phosphatase receptor type U): involved in, IDA PMID:16574648
- RBMS3 (RNA binding motif single stranded interacting protein 3): involved in, IMP (happens during defense response to tumor cell) PMID:28409548
- RBX1 (ring-box 1): involved in, TAS
- RUVBL2 (RuvB like AAA ATPase 2): involved in, IDA PMID:11080158
- SCYL2 (SCY1 like pseudokinase 2): acts upstream of, IDA PMID:19643732
- SDHAF2 (succinate dehydrogenase complex assembly factor 2): acts upstream of or within, IGI with CTNNB1 PMID:23983127 | involved in, IEA
- SFRP1 (secreted frizzled related protein 1): involved in, IDA PMID:10347172; IDA PMID:16149051; IMP PMID:16532032; IMP PMID:17035233; 13 more
- SFRP2 (secreted frizzled related protein 2): involved in, IDA PMID:17471511; IEA
- SFRP4 (secreted frizzled related protein 4): involved in, IMP PMID:14760084; IMP PMID:15705870; IDA PMID:18945944; IEA
- SFRP5 (secreted frizzled related protein 5): involved in, IMP (part of digestive tract morphogenesis) PMID:18981481; IMP PMID:19957335; IEA
- SIAH2 (siah E3 ubiquitin protein ligase 2): acts upstream of or within, IGI with APC PMID:12952940; IGI with WNT5A PMID:12952940
- SMAD4 (SMAD family member 4): acts upstream of or within, IMP PMID:23538390
- SNAI2 (snail family transcriptional repressor 2): involved in, IDA PMID:19502595; IMP PMID:19756381
- SOST (sclerostin): involved in, IDA PMID:15908424
- SOX13 (SRY-box transcription factor 13): involved in, IMP PMID:20028982
- SOX17 (SRY-box transcription factor 17): involved in, IMP PMID:18413743; IMP PMID:20960469; ISS (part of heart development); IBA; 1 more
- SOX2 (SRY-box transcription factor 2): involved in, IDA PMID:18285410
- STK11 (serine/threonine kinase 11): involved in, IMP PMID:15731909
- STK3 (serine/threonine kinase 3): involved in, IMP PMID:20412773; IBA; IEA
- STK4 (serine/threonine kinase 4): involved in, IMP PMID:20412773; IBA; IEA
- TBX18 (T-box transcription factor 18): involved in, ISS (part of neural plate anterior/posterior regionalization)
- TCF7L2 (transcription factor 7 like 2): involved in, IMP PMID:16532032; IBA
- TLE2 (TLE family member 2, transcriptional corepressor): involved in, IDA PMID:19460168; IBA
- TLE3 (TLE family member 3, transcriptional corepressor): involved in, IDA PMID:21459326; IBA
- TLE5 (TLE family member 5, transcriptional modulator): involved in, IDA PMID:19460168
- TMEM131L (transmembrane 131 like): involved in, IDA PMID:23690469; IBA
- TMEM170B (transmembrane protein 170B): involved in, IMP PMID:29367600; IBA
- TMEM88 (transmembrane protein 88): involved in, IMP PMID:21044957; IDA (occurs in plasma membrane) PMID:26359454; IBA
- UBAC2 (UBA domain containing 2): involved in, IMP PMID:31073040; IEA
- WNT11 (Wnt family member 11): involved in, IMP PMID:20103596
- WNT5A (Wnt family member 5A): acts upstream of or within, IGI with SIAH2 PMID:12952940; IGI with APC PMID:12952940 | involved in, IEA
- WWTR1 (WW domain containing transcription regulator 1): involved in, IMP PMID:20412773
- ZNRF3 (zinc and ring finger 3): involved in, IMP PMID:22575959; IBA

Genes annotated directly: involved in, IBA (13):
CSNK1A1L, DKKL1, FRMD8, FRMD8P1, LZTS2, NOTUM, TLE1, TLE4, TLE6, TLE7, TMEM278, TPBG, TPBGL

Genes annotated directly: involved in, IEA (4):
CTNNB1, EGR1, FERMT1, SOX10

Genes annotated directly: involved in, ISS; IEA (8):
KREMEN1 TMEM64 CAV1 NKX2-5 SHISA6 MDK LIMD1 LMBR1L

Genes annotated directly: involved in, ISS (4):
FUZ, MEST, SOX9, TMEM196

Complexes and other annotated entities (1):
- hsa-miR-224-5p: involved in, IDA PMID:27323393
